Phenotype: Increased fecal porphyrin
Species: Homo sapiens
Database: Human Phenotype Ontology gene annotations
Description: Abnormally high concentration of fecal porphyrins in feces.
Identifier: HP:0032999
Synonyms: Increased faecal porphyrin
Parent terms: is a Abnormal stool composition
Child terms with annotated genes: Increased fecal coproporphyrin 1 (2); Increased fecal coproporphyrin 3 (2); Increased fecal harderoporphyrin (1)

Genes with this phenotype in their diseases (1):
- UROD (uroporphyrinogen decarboxylase): Hepatoerythropoietic porphyria (ORPHA:95159, frequent)

Further genes annotated to more specific terms (4):
- ALAD (aminolevulinate dehydratase)
- CPOX (coproporphyrinogen oxidase)
- GATA1 (GATA binding protein 1)
- UROS (uroporphyrinogen III synthase)
